Relations of Homo sapiens ACER2 in curated interaction databases, through Pathway Commons

ACER2 interacts with MPP1 (IntAct/BioGRID) [PMID 32296183].